Organism: Bos taurus
Source: Gene Ontology annotations
Aspect: biological process
Evidence codes: IBA biological aspect of ancestor; IEA electronic annotation; ISS sequence or structural similarity

Genes annotated directly (8):
- FITM2 (fat storage inducing transmembrane protein 2): involved in, ISS; IBA; IEA
- CEBPA (CCAAT enhancer binding protein alpha): involved in, IEA; ISS
- SAR1B (secretion associated Ras related GTPase 1B): involved in, ISS; IEA
- MTCH2 (mitochondrial carrier 2): involved in, ISS; IEA
- SURF4 (surfeit 4): involved in, ISS
- NFE2L1 (NFE2 like bZIP transcription factor 1): involved in, ISS PMID:22586274
- RAB30 (RAB30, member RAS oncogene family): involved in, ISS; IEA
- RBP1 (retinol binding protein 1): involved in, ISS

Genes annotated directly: involved in, IEA (7):
ABCB4, BLOC1S6, NR1H3, USF1, OR10J5, ABCB11, APOA4

Genes annotated directly: involved in, IBA (8):
- ABHD4 (abhydrolase domain containing 4, N-acyl phospholipase B)
- ABHD8 (abhydrolase domain containing 8)
- ADCK1 (aarF domain containing kinase 1)
- FITM1 (fat storage inducing transmembrane protein 1)
- PNPLA1 (patatin like phospholipase domain containing 1)
- PNPLA2 (patatin like phospholipase domain containing 2)
- TLCD4 (TLC domain containing 4)
- TM6SF2 (transmembrane 6 superfamily member 2)

Further genes annotated to more specific terms (75):
ABCA1, ABCA2, ABCA3, ABCA5, ABCG1, ABCG5, ABCG8, ANGPTL3, ANGPTL4, ANGPTL8, APOA1, APOA2, APOA5, APOB, APOC3, APOC4, APOE, C1QTNF3, CYP7A1, DGAT1, DGAT2, EHD1, ENPP7, FABP4, FUNDC2,
GPHR, HDAC9, HNF4A, HSDL2, INSIG1, LAMTOR1, LDAH, LDLR, LIMA1, LIPC, LIPG, LPL, LRP5, MED13, MTLN, MTTP, MYLIP, NPC1, NPC2, NR1D1, NR1H2, NR1H4, ORMDL1, ORMDL2, ORMDL3,
OSBPL10, OSBPL1A, OSBPL9, PLA2G12B, PLPP6, PNLIP, PNLIPRP2, PNLIPRP3, PNPLA8, POLD1, RAB18, RALY, RCN3, RILP, RTN4, SCARB1, SIRT1, SOAT1, SOAT2, TLCD2, TMEM97, TSKU, TTC39B, TTC39D, XBP1

GO term: lipid homeostasis
Any process involved in the maintenance of an internal steady state of lipid within an organism or cell.
Identifier: GO:0055088
Parent terms: is a chemical homeostasis
Child terms with annotated genes: fatty acid homeostasis (8); acylglycerol homeostasis (27); phospholipid homeostasis (12); sterol homeostasis (60); intracellular sphingolipid homeostasis (5)
